RAF1 (Raf-1 proto-oncogene, serine/threonine kinase)
Homo sapiens, KEA3, Cheng.PPI library

Content: binding partners compiled by Cheng and colleagues

Interacting proteins (124):
- YY1 (YY1 transcription factor)
- PBK (PDZ binding kinase)
- MAPK3 (mitogen-activated protein kinase 3)
- YWHAB (tyrosine 3-monooxygenase/tryptophan 5-monooxygenase activation protein beta)
- RFXANK (regulatory factor X associated ankyrin containing protein)
- RB1 (RB transcriptional corepressor 1)
- PRKCE (protein kinase C epsilon)
- INTS10 (integrator complex subunit 10)
- YWHAG (tyrosine 3-monooxygenase/tryptophan 5-monooxygenase activation protein gamma)
- BAG1 (BAG cochaperone 1)
- BAD (BCL2 associated agonist of cell death)
- AKT1 (AKT serine/threonine kinase 1)
- MYC (MYC proto-oncogene, bHLH transcription factor)
- TBXA2R (thromboxane A2 receptor)
- STK3 (serine/threonine kinase 3)
- RHEB (Ras homolog, mTORC1 binding)
- JAK2 (Janus kinase 2)
- BCL2 (BCL2 apoptosis regulator)
- RRAS2 (RAS related 2)
- HSP90AB1 (heat shock protein 90 alpha family class B member 1)
- COPS3 (COP9 signalosome subunit 3)
- PRKCZ (protein kinase C zeta)
- DMPK (DM1 protein kinase)
- NEDD4L (NEDD4 like E3 ubiquitin protein ligase)
- SPRY2 (sprouty RTK signaling antagonist 2)
- CNKSR2 (connector enhancer of kinase suppressor of Ras 2)
- SPRY4 (sprouty RTK signaling antagonist 4)
- PEBP1 (phosphatidylethanolamine binding protein 1)
- VDAC1 (voltage dependent anion channel 1)
- ARRB2 (arrestin beta 2)
- RCAN1 (regulator of calcineurin 1)
- JAK1 (Janus kinase 1)
- MAP3K5 (mitogen-activated protein kinase kinase kinase 5)
- CDC25A (cell division cycle 25A)
- GNG4 (G protein subunit gamma 4)
- RAP1A (RAP1A, member of RAS oncogene family)
- PAK1 (p21 (RAC1) activated kinase 1)
- CDC25B (cell division cycle 25B)
- TSC22D3 (TSC22 domain family member 3)
- PRKACA (protein kinase cAMP-activated catalytic subunit alpha)
- PEBP4 (phosphatidylethanolamine binding protein 4)
- GNB2 (G protein subunit beta 2)
- EFEMP1 (EGF-like fibulin extracellular matrix protein 1)
- RBBP8 (RB binding protein 8, endonuclease)
- CFLAR (CASP8 and FADD like apoptosis regulator)
- ERAS (ES cell expressed Ras)
- SFN (stratifin)
- SHOC2 (SHOC2 leucine rich repeat scaffold protein)
- KRT18 (keratin 18)
- PRPF6 (pre-mRNA processing factor 6)
- KRT8 (keratin 8)
- PPP1CC (protein phosphatase 1 catalytic subunit gamma)
- MAPK8 (mitogen-activated protein kinase 8)
- AR (androgen receptor)
- OIP5 (Opa interacting protein 5)
- HSP90AA1 (heat shock protein 90 alpha family class A member 1)
- NR3C1 (nuclear receptor subfamily 3 group C member 1)
- MRAS (muscle RAS oncogene homolog)
- HSPA4 (heat shock protein family A (Hsp70) member 4)
- SRC (SRC proto-oncogene, non-receptor tyrosine kinase)
- PHKA2 (phosphorylase kinase regulatory subunit alpha 2)
- TIMM50 (translocase of inner mitochondrial membrane 50)
- MAP2K2 (mitogen-activated protein kinase kinase 2)
- HRAS (HRas proto-oncogene, GTPase)
- RAP2A (RAP2A, member of RAS oncogene family)
- NEDD4 (NEDD4 E3 ubiquitin protein ligase)
- NRAS (NRAS proto-oncogene, GTPase)
- STUB1 (STIP1 homology and U-box containing protein 1)
- YWHAQ (tyrosine 3-monooxygenase/tryptophan 5-monooxygenase activation protein theta)
- IL2RB (interleukin 2 receptor subunit beta)
- BCL2L1 (BCL2 like 1)
- PRKCA (protein kinase C alpha)
- YWHAE (tyrosine 3-monooxygenase/tryptophan 5-monooxygenase activation protein epsilon)
- PRKCD (protein kinase C delta)
- CPS1 (carbamoyl-phosphate synthase 1)
- LRPAP1 (LDL receptor related protein associated protein 1)
- KSR2 (kinase suppressor of ras 2)
- BRAP (BRCA1 associated protein)
- PPP2CB (protein phosphatase 2 catalytic subunit beta)
- NUDT14 (nudix hydrolase 14)
- MAP2K1 (mitogen-activated protein kinase kinase 1)
- KSR1 (kinase suppressor of ras 1)
- CALM1 (calmodulin 1)
- PDGFRB (platelet derived growth factor receptor beta)
- RALGDS (ral guanine nucleotide dissociation stimulator)
- YWHAZ (tyrosine 3-monooxygenase/tryptophan 5-monooxygenase activation protein zeta)
- ERBIN (erbb2 interacting protein)
- CNKSR1 (connector enhancer of kinase suppressor of Ras 1)
- SGK1 (serum/glucocorticoid regulated kinase 1)
- HSPA8 (heat shock protein family A (Hsp70) member 8)
- YWHAH (tyrosine 3-monooxygenase/tryptophan 5-monooxygenase activation protein eta)
- RSU1 (Ras suppressor protein 1)
- CCT3 (chaperonin containing TCP1 subunit 3)
- AGTR1 (angiotensin II receptor type 1)
- VAV1 (vav guanine nucleotide exchange factor 1)
- MAPK1 (mitogen-activated protein kinase 1)
- PAK2 (p21 (RAC1) activated kinase 2)
- HSPA5 (heat shock protein family A (Hsp70) member 5)
- KRAS (KRas proto-oncogene, GTPase)
- KRT19 (keratin 19)
- RRAS (RAS related)
- MAPK8IP3 (mitogen-activated protein kinase 8 interacting protein 3)
- XIAP (X-linked inhibitor of apoptosis)
- PAQR3 (progestin and adipoQ receptor family member 3)
- STK26 (serine/threonine kinase 26)
- PHB1 (prohibitin 1)
- PKM (pyruvate kinase M1/2)
- GRB10 (growth factor receptor bound protein 10)
- BRAF (B-Raf proto-oncogene, serine/threonine kinase)
- PIN1 (peptidylprolyl cis/trans isomerase, NIMA-interacting 1)
- EEF1A1 (eukaryotic translation elongation factor 1 alpha 1)
- LCK (LCK proto-oncogene, Src family tyrosine kinase)
- FYN (FYN proto-oncogene, Src family tyrosine kinase)
- MAP3K1 (mitogen-activated protein kinase kinase kinase 1)
- INSR (insulin receptor)
- PAK3 (p21 (RAC1) activated kinase 3)
- ADCY6 (adenylate cyclase 6)
- UBE2D2 (ubiquitin conjugating enzyme E2 D2)
- PEX5L (peroxisomal biogenesis factor 5 like)
- RASD2 (RASD family member 2)
- PRKG1 (protein kinase cGMP-dependent 1)
- MAPK7 (mitogen-activated protein kinase 7)
- SCNN1B (sodium channel epithelial 1 subunit beta)
- BIRC2 (baculoviral IAP repeat containing 2)
